Organism: Homo sapiens
Source: HGNC gene groups

Members (2):
- CASR
- GPRC6A (G protein-coupled receptor class C group 6 member A)

Gene group: Calcium sensing receptors
The calcium-sensing receptor (CaSR) is a Class C G-protein coupled receptor which senses extracellular levels of calcium ion. In the parathyroid gland, the calcium-sensing receptor controls calcium homeostasis by regulating the release of parathyroid hormone (PTH).
Identifier: HGNC group 279
Parent terms: subgroup of G protein-coupled receptors, Class C metabotropic glutamate/pheromone
